positive regulation of neuron migration (GO:2001224)
Caenorhabditis elegans, WormEnrichr library Coexpression Predicted GO Biological Process 2018

Set type: genes predicted for the term from their co-expression with genes already linked to it

Genes (190):
aat-3, acy-1, acy-3, aex-3, afd-1, ajm-1, alg-1, apa-2, apl-1, aqp-2, asd-2, ast-1, atf-2, atgp-1, B0198.3, blmp-1, bug-1, C17H11.6, C56G2.4, cam-1, ccep-290, cdh-3, cdk-14, ced-11, ceh-20,
ceh-22, ceh-31, ceh-34, ceh-37, ceh-48, ceh-6, cgef-1, che-2, clec-78, cls-3, col-121, col-76, crb-1, cst-1, cwn-1, daf-19, daf-3, ddr-1, dep-1, dgn-1, dlg-1, dma-1, dpy-17, dpy-23, dpy-27,
dsh-1, dyf-1, dys-1, ebax-1, efn-2, egl-19, egl-30, egl-38, egl-44, egl-46, egl-5, elt-3, elt-6, exc-5, exc-7, eya-1, F10E7.9, F14B4.1, F43B10.1, F47G4.4, fmi-1, frm-2, frm-3, ftt-2, gap-2,
gid-2, gldi-4, gldi-7, grdn-1, hbl-1, his-71, hlb-1, hlh-30, hst-3.2, ikb-1, ina-1, jac-1, jbts-14, jmjd-3.1, jnk-1, jph-1, kal-1, klc-2, lad-2, ldb-1, lgl-1, lim-7, lin-11, lin-17, lin-59,
lit-1, lrch-1, mab-20, mab-9, madd-2, magi-1, mapk-15, marc-4, mec-8, mig-10, mig-15, mig-2, mks-3, mps-2, myrf-2, nab-1, nhr-25, nphp-1, nsy-4, pat-4, peb-1, pha-4, plr-1, plx-2, pmk-3,
pros-1, pry-1, ptp-3, ptrn-1, rabr-1, rgl-1, rgs-1, rhgf-2, ric-3, rrc-1, sad-1, sax-3, sdn-1, sdpn-1, sem-4, sfrp-1, shn-1, slo-1, slt-1, sma-9, smp-1, snf-1, soc-2, spc-1, sup-12,
sup-37, syd-1, syd-2, syg-1, syg-2, sym-2, tbx-2, tlp-1, toca-1, tol-1, tsp-14, ttx-1, twf-2, twk-11, twk-31, uig-1, unc-112, unc-115, unc-129, unc-130, unc-14, unc-3, unc-36, unc-44, unc-5,
unc-53, unc-6, unc-70, unc-73, unc-83, unc-84, unc-86, vab-23, vab-3, vab-9, Y67D8C.9, zag-1, zfh-2, zfp-1, zoo-1
